Transcription factor: Barx2 (BarH-like homeobox 2)
Species: Mus musculus
Database: TFLink, small- and large-scale evidence

Targets (3):
Acta2, L1cam, Pax1
